Neoplasm of uncertain behavior of skin
Homo sapiens, Enrichr library PheWeb 2019

Set type: genes mapped to variants associated with a trait
Resource: http://pheweb.sph.umich.edu/

Genes (28):
AC007461.1 ADGRV1 AK5 BASP1 CHFR CHODL COMMD10 DOCK4 ETNK1 FOXP2 FRG2C GPR37 HLF LEMD1 MX1 NCAM2 P2RX5 P2RX5-TAX1BP3 PLD5 PTCHD1 PTGS1 STEAP1 TBC1D31 TM4SF1 TM4SF18
ZBBX ZNF460 ZNF543
